Organism: Mus musculus
Source: RegNetwork

Targets (5):
- Kat2b (K(lysine) acetyltransferase 2B)
- Pcna (proliferating cell nuclear antigen)
- Rela (Rela proto-oncogene, NFKB subunit)
- Tlx3 (T cell leukemia, homeobox 3)
- Trp63 (transformation related protein 63)

Regulator: Dek (DEK proto-oncogene)
